Gene set: Aphasia
Species: Homo sapiens
Database: Enrichr library PheWeb 2019
Set type: genes mapped to variants associated with a trait
Resource: http://pheweb.sph.umich.edu/

Genes (19):
AC018470.1, AC022431.2, BTBD3, EMCN, EPHB4, FAM181B, FAM47E-STBD1, KALRN, LINC02864, OLFM3, PDE10A, RUNX2, RYR1, SNRPD3, SP9, SPECC1L, SPECC1L-ADORA2A, TENM4, ZNF32
